Disease: DKC1-related disorder
Species: Homo sapiens
Database: GenCC gene-disease validity submissions
Identifier: MONDO:0100152

Genes (1):
- DKC1 (dyskerin pseudouridine synthase 1): definitive (x-linked, ClinGen) PMID:10583221 PMID:10700698; strong (x-linked, PanelApp Australia) PMID:25940403 PMID:26951492
